ZNF611 (zinc finger protein 611)
Homo sapiens, ChEA3 tissue library, breast

Content: genes co-expressed with the factor in samples of this tissue

Co-expressed genes (300):
TSPAN10, ZNF780A, WTIP, RGSL1, CYB5R5, ZSCAN5A, ACKR2, ZNF225, MTRFR, GTF2IP12, ALG11, CCDC30, KLRD1, ERVW-1, GSG1, ZNF445, RPS6KA5, RP11-153M7.3, SLFN12L, KPNA5, CYP3A5, MOBP, CEACAM22P, ZNF471, ZNF506,
ANKDD1A, CCDC125, ASB3, ZNF765, AC002429.5, TRPV3, KLHL6, C2orf81, ZNF519, FGF13, GALR1, CDH7, ODF2L, FAM153B, ZNF793, CEP112, PCDHA4, ASTN2, CA5A, KCNT1, FAM228B, ATXN3, EPPIN, XRCC2, INTU,
NOPCHAP1, TMEM212, CCDC144A, FAM151B, CCDC150, PPP5D1P, GFOD2, ALOX12P2, CCDC122, TMEM192, RASEF, ATP9B, MIPOL1, MTO1, TOGARAM2, ZNF562, SAG, ZNF554, RPAP2, TVP23C, MORN3, CYSLTR1, BLOC1S6, CLLU1, ZNF383,
WDPCP, ANKRD36BP2, ZNF429, FRK, SULT1B1, DRD5P2, ASPA, LRRC2, RPS6KL1, KCTD19, GABPB2, ACOT11, ZNF850, FTO, ZNF891, TCAF2, HTN1, KCNV1, ORC4, DNAL1, FOXL2NB, ZNF70, MPP4, RD3, ZNF835,
CFAP69, ATP6V0A2, CHST12, SLC16A10, IDO2, ADAM32, ZNF713, FAM241A, ZSCAN30, DAPK2, CSPG4P12, LRRC57, NLRP12, C4orf36, RP11-169L17.3, SLC35E3, CATSPERG, RP11-484L7.2, MORC4, RP11-989E6.11, ADGRG2, MCF2L2, ZNF493, ZNF280D, ACBD7,
CDKL5, MYLK3, RP11-111M22.2, TRIM22, COLEC11, ZNF440, EYS, EFHB, ZNF549, ABHD18, RP11-153I24.5, PARP15, PLCXD1, CCDC90B, ZNF430, CLN5, SLC4A5, RP11-455G16.1, ANKRD44, ZKSCAN3, RP11-749H20.3, CYB5R4, C5AR2, PGM5P2, TMEM182,
GADL1, KLHL26, ZNF665, LRIG2, PLEKHA5, HLA-DQA1, TMEM45A, SPEF2, ZNF670-ZNF695, DDX25, KIAA1328, MAB21L3, SCAI, TBC1D8B, CRYBB2P1, ADAMTSL3, RGS13, ORAI2, LCLAT1, NANOG, TCTN1, FSIP2, TBC1D32, TMEM236, CTCFL,
HELB, AC125634.1, OLA1P3, STK33, TRMT9B, FBXO15, C2orf92, GTF2IRD2, NMNAT1, FBXO48, FBXW12, ABRAXAS1, ZNF154, OPA3, GYG2P1, NEDD4, CFAP92, INO80C, RAD51D, ATP10B, RNF125, PABPC1P12, TPH2, OR12D3, HEMK1,
OPHN1, AL023806.1, THAP6, RP11-157L3.11, IZUMO1, RPL36AP35, EFCAB8, SEC14L6, TEX35, CDH22, SLC25A16, RP5-1000K24.2, ADCY2, CACNB4, HINFP, RP11-231P20.2, OSBPL9P1, AP002962.1, COL28A1, KIR3DX1, RP11-1217F2.22, PACRGL, CCDC169, ZNF333, KRTAP13-4,
FCRL5, IL2RG, APOL4, ZNF674, MIR9-1HG, RP11-307A17.2, RP11-226E21.4, POLR1HASP, NKX6-2, CCDC28A-AS1, PCDHGA6, SFTPC, GOLGA6L1, ZFP14, AC007312.3, CTD-2302A16.2, CTD-3088G3.8, SEMA6D, ZNF829, OFD1P17, TYRO3P, CTD-2553L13.7, RP11-32P22.1, AC152010.1, UNC80,
PABPC1P8, HYKK, TPM3P9, CXorf65, OR4K6P, RP11-1053O12.1, LDHAL6CP, SLC9A4, DYNAP, AP4S1, ABCC9, BOD1L2, RP11-776A13.4, SLC26A8, RILPL2, RPS5P7, RP11-15E1.6, C4BPB, AC008072.1, GPRASP3P1, RP11-1217F2.19, GLIPR1L2, PABPC1P13, GPR156, SCAND2P,
RP11-308D16.2, AKR1B15, OR9S24P, OR51G1, AC009237.5, AC128677.3, EPB41L4A, SLC7A14, HERC2P8, CA5B, RP11-496I2.4, FAAP24, SMIM31, GALNTL6, IGHVII-30-43, TAAR9, POTEA, EFHC1, GFRA2, IGKV2D-23, PEAK1, NPS, HMGB3P14, REL, OR51M1
